positive regulation of vesicle fusion
Gallus gallus, Gene Ontology annotations

Any process that activates or increases the frequency, rate or extent of vesicle fusion.

Identifier: GO:0031340
Synonyms: up regulation of vesicle fusion; up-regulation of vesicle fusion; upregulation of vesicle fusion
Parent terms: is a positive regulation of organelle organization; is a regulation of vesicle fusion; is a positive regulation of transport
Regulates: positively regulates vesicle fusion
Child terms with annotated genes: positive regulation of synaptic vesicle fusion to presynaptic active zone membrane (11); positive regulation of autophagosome-lysosome fusion (2)
Aspect: biological process
Evidence codes: IBA biological aspect of ancestor; IEA electronic annotation

Genes annotated directly (3):
- ANXA1 (annexin A1): involved in, IEA
- C2CD5 (C2 calcium dependent domain containing 5): involved in, IBA; IEA
- SYT9 (synaptotagmin IX): involved in, IBA

Further genes annotated to more specific terms (12):
- SYT13 (synaptotagmin 13)
- RPH3AL (rabphilin 3A-like (without C2 domains))
- RPH3A (rabphilin 3A)
- A0A8V1AB59
- SYT1 (synaptotagmin 1)
- SYT4 (synaptotagmin 4)
- SYT7 (synaptotagmin VII)
- SYT11 (synaptotagmin 11)
- ZNRF2 (zinc and ring finger 2)
- SYT8 (synaptotagmin 8)
- ZNRF1 (zinc and ring finger 1)
- DOC2B (double C2 domain beta)
